Organism: Drosophila melanogaster
Source: Gene Ontology annotations
Aspect: biological process
Evidence codes: IEA electronic annotation; IMP mutant phenotype; ISS sequence or structural similarity

Genes annotated directly (5):
- Cat (Catalase): involved in, IMP PMID:24656823
- Duox (Dual oxidase): involved in, IMP PMID:21808060
- ND-30 (NADH dehydrogenase (ubiquinone) 30 kDa subunit): involved in, ISS
- ND-75 (NADH dehydrogenase (ubiquinone) 75 kDa subunit): involved in, ISS
- Sod2 (Superoxide dismutase 2 (Mn)): involved in, IMP PMID:24656823; IEA

Further genes annotated to more specific terms (18):
- Prx5 (Peroxiredoxin 5)
- CatB (Catalase B)
- Prx2 (Peroxiredoxin 2)
- ACOX1 (acyl-CoA oxidase 1)
- Rsod (Related to Sod)
- Prx3 (Peroxiredoxin 3)
- Prx6a (Peroxiredoxin 6a)
- Sod1 (Superoxide dismutase 1)
- Nox (NADPH oxidase)
- Prx4 (Peroxiredoxin 4)
- CG11257 (uncharacterized protein)
- Sod3 (Superoxide dismutase 3)
- Prx6b (Peroxiredoxin 6b)
- Sodq (Sodesque)
- Pxt (Peroxinectin-like)
- Ccs (Copper chaperone for superoxide dismutase)
- Prx6c (Peroxiredoxin 6c)
- Prx1 (Peroxiredoxin 1)

GO term: reactive oxygen species metabolic process
The chemical reactions and pathways involving a reactive oxygen species, any molecules or ions formed by the incomplete one-electron reduction of oxygen. They contribute to the microbicidal activity of phagocytes, regulation of signal transduction and gene expression, and the oxidative damage to biopolymers.
Identifier: GO:0072593
Synonyms: reactive oxygen species metabolism; ROS metabolic process
Parent terms: is a metabolic process
Child terms with annotated genes: superoxide metabolic process (11); hydrogen peroxide metabolic process (12); reactive oxygen species biosynthetic process (1)
